Relations of Homo sapiens NIPA1 in curated interaction databases, through Pathway Commons

NIPA1 interacts with CCDC167 (IntAct/BioGRID) [PMID 32296183]; CCDC47 (BioGRID) [PMID 35271311]; CREB3 (IntAct) [PMID 31515488]; GCGR (BioGRID) [PMID 33961781]; RIGI (BioGRID) [PMID 32513696]; SELENOM (IntAct/BioGRID) [PMID 32296183]; SMO (IntAct/BioGRID) [PMID 28298427]; TOM1L1 (BioGRID) [PMID 33961781].